RBM22 (RNA binding motif protein 22) (part 6 of 6)
Homo sapiens, GTRD 20.06

Method: at least one ChIP-seq meta-cluster of the factor in the promoter, -1000 to +100 bp from the transcription start site

Bound genes, continued:
SLC37A1, SLC37A2, SLC37A3, SLC37A4, SLC38A1, SLC38A10, SLC38A12, SLC38A2, SLC38A2-AS1, SLC38A3, SLC38A4-AS1, SLC38A5, SLC38A6, SLC38A7, SLC38A9, SLC39A1, SLC39A10, SLC39A11, SLC39A13, SLC39A14, SLC39A3, SLC39A4, SLC39A5, SLC39A6, SLC39A7,
SLC39A8, SLC39A9, SLC3A2, SLC40A1, SLC41A1, SLC43A1, SLC43A2, SLC43A3, SLC44A1, SLC44A4, SLC45A3, SLC45A4, SLC46A1, SLC46A3, SLC47A1, SLC48A1, SLC49A3, SLC4A1AP, SLC4A2, SLC4A5, SLC4A8, SLC4A8-AS1, SLC50A1, SLC51A, SLC52A1,
SLC52A2, SLC5A11, SLC5A2, SLC5A6, SLC5A9, SLC60A1, SLC60A2, SLC60A2-DT, SLC66A1, SLC66A2, SLC66A3, SLC67A1, SLC67A2, SLC6A11, SLC6A14, SLC6A16, SLC6A19, SLC6A4, SLC6A6, SLC6A8, SLC6A9, SLC71A1, SLC71A2, SLC71A3P, SLC75A1,
SLC7A1, SLC7A11, SLC7A11-AS1, SLC7A5, SLC7A5-AS1, SLC7A5P1, SLC7A6, SLC7A6OS, SLC7A7, SLC8A2, SLC8B1, SLC9A1, SLC9A3-OT1, SLC9A3P2, SLC9A5, SLC9A8, SLC9A9, SLC9B1, SLC9B2, SLC9D1, SLCO2B1, SLCO3A1, SLCO4A1, SLF1, SLF2,
SLFNL1, SLFNL1-AS1, SLIRP, SLIRP-OT1, SLK, SLMAP, SLTM, SLU7, SLX4, SLX4IP, SLX9, SMAD2, SMAD3, SMAD3-AS1, SMAD4, SMAD5, SMAD6, SMAD7, SMAGP, SMAP1, SMAP2, SMARCA1, SMARCA2, SMARCA4, SMARCA5,
SMARCAD1, SMARCAD1-DT, SMARCAL1, SMARCB1, SMARCC1, SMARCC2, SMARCD1, SMARCD2, SMARCD3, SMARCE1, SMBD1P, SMC1A, SMC2, SMC3, SMC4, SMC5, SMC6, SMCHD1, SMCO4, SMCR8, SMDT1, SMG1, SMG1P1, SMG1P3, SMG1P5,
SMG5, SMG6, SMG7, SMG7-AS1, SMG8, SMG9, SMIM1, SMIM10L1, SMIM11P2, SMIM12, SMIM13, SMIM14, SMIM14-DT, SMIM15, SMIM19, SMIM20, SMIM26, SMIM29, SMIM29-AS1, SMIM47, SMIM7, SMKR1, SMLR1, SMO, SMOC1,
SMOX, SMPD2, SMPD4, SMPD4P1, SMS, SMTN, SMU1, SMUG1, SMURF1, SMURF2, SMYD2, SMYD3, SMYD5, SNAI1, SNAI3, SNAI3-AS1, SNAP23, SNAP25-AS1, SNAP29, SNAP47, SNAPC1, SNAPC2, SNAPC3, SNAPC4, SNAPC5,
SNAPIN, SNCA, SNCA-AS1, SND1, SND1-IT1, SNF8, SNHG1, SNHG10, SNHG11, SNHG12, SNHG15, SNHG16, SNHG17, SNHG19, SNHG20, SNHG21, SNHG25, SNHG26, SNHG29, SNHG3, SNHG31, SNHG32, SNHG33, SNHG4, SNHG5,
SNHG7, SNHG8, SNORA1, SNORA11F, SNORA13, SNORA14B, SNORA16A, SNORA16B, SNORA17A, SNORA17B, SNORA18, SNORA20, SNORA21, SNORA21B, SNORA22B, SNORA23, SNORA24, SNORA24B, SNORA25, SNORA26, SNORA28, SNORA29, SNORA31, SNORA31B, SNORA32,
SNORA33, SNORA36A, SNORA38, SNORA4, SNORA40, SNORA41, SNORA44, SNORA48, SNORA50A, SNORA50C, SNORA56, SNORA57, SNORA5A, SNORA5C, SNORA6, SNORA60, SNORA61, SNORA62, SNORA63B, SNORA64, SNORA67, SNORA68, SNORA69, SNORA70, SNORA70F,
SNORA71A, SNORA71C, SNORA71D, SNORA71E, SNORA73A, SNORA73B, SNORA74A, SNORA75, SNORA77B, SNORA78, SNORA7A, SNORA8, SNORA80A, SNORA80B, SNORA80D, SNORA84, SNORA9, SNORA9B, SNORC, SNORD10, SNORD100, SNORD101, SNORD102, SNORD104, SNORD108,
SNORD11, SNORD110, SNORD111, SNORD116-15, SNORD11B, SNORD121A, SNORD12C, SNORD13, SNORD14A, SNORD14D, SNORD15A, SNORD15B, SNORD16, SNORD18B, SNORD18C, SNORD19, SNORD19C, SNORD1A, SNORD1B, SNORD1C, SNORD2, SNORD20, SNORD21, SNORD22, SNORD23,
SNORD24, SNORD25, SNORD26, SNORD27, SNORD28, SNORD30, SNORD32A, SNORD33, SNORD34, SNORD35A, SNORD36A, SNORD36B, SNORD38A, SNORD38D, SNORD41, SNORD42B, SNORD43, SNORD45A, SNORD45C, SNORD48, SNORD49A, SNORD4A, SNORD5, SNORD50B, SNORD51,
SNORD52, SNORD53, SNORD53B, SNORD54, SNORD55, SNORD56, SNORD57, SNORD58A, SNORD58B, SNORD59A, SNORD6, SNORD60, SNORD61, SNORD62A, SNORD62B, SNORD63, SNORD70, SNORD72, SNORD73A, SNORD73B, SNORD83A, SNORD83B, SNORD84, SNORD86, SNORD88A,
SNORD88C, SNORD89, SNORD9, SNORD92, SNORD93, SNORD94, SNORD96A, SNORD96B, SNORD97, SNORD99, snoZ196, SNRNP200, SNRNP25, SNRNP27, SNRNP35, SNRNP40, SNRNP70, SNRPA, SNRPA1, SNRPA1-DT, SNRPB, SNRPB2, SNRPC, SNRPD1, SNRPD2,
SNRPD3, SNRPE, SNRPF, SNRPF-DT, SNRPG, SNRPN, SNTB1, SNTB1-AS2, SNTB2, SNTG1, SNTG2, SNTG2-AS1, SNU13, SNUPN, SNURF, SNX1, SNX10, SNX10-AS1, SNX11, SNX12, SNX13, SNX14, SNX15, SNX16, SNX17,
SNX18, SNX19, SNX2, SNX21, SNX22, SNX24, SNX25, SNX27, SNX29, SNX2P1, SNX30, SNX30-DT, SNX32, SNX33, SNX5, SNX6, SNX7, SNX8, SNX9, SNX9-AS1, SOAT1, SOAT2, SOBP, SOCS1, SOCS2,
SOCS2-AS1, SOCS3, SOCS3-DT, SOCS4, SOCS5, SOCS6, SOCS7, SOD1, SOD1P3, SOD2, SON, SORBS1, SORBS2, SORBS3, SORD, SORL1, SORT1, SOS1, SOS2, SOX12, SOX13, SOX15, SOX18, SOX2-OT, SOX5,
SOX6, SP1, SP100, SP140L, SP2, SP3, SP4, SP5, SPA17, SPACA5, SPACA6, SPACA9, SPAG1, SPAG16, SPAG17, SPAG4, SPAG5, SPAG6, SPAG7, SPAG8, SPAG9, SPAST, SPATA1, SPATA17, SPATA2,
SPATA20, SPATA24, SPATA2L, SPATA33, SPATA4, SPATA46, SPATA6, SPATA6L, SPATA7, SPATS2, SPATS2L, SPC24, SPC25, SPCS1, SPCS2, SPCS3-AS1, SPDL1, SPDYA, SPDYC, SPECC1, SPECC1-DT, SPECC1L, SPEF1, SPEF2, SPEG,
SPEN, SPEN-AS1, SPESP1, SPG11, SPG21, SPHK1, SPHK2, SPIB, SPICE1, SPIDR, SPIN1, SPIN4, SPINDOC, SPINT2, SPIRE1, SPIRE2, SPMIP1, SPMIP4, SPN, SPNS1, SPNS2, SPOCD1, SPON1, SPON2, SPOP,
SPOPL, SPOUT1, SPPL2A, SPPL2B, SPPL3, SPRED1, SPRED2, SPRED3, SPRING1, SPRTN, SPRY1, SPRY2, SPRY4, SPRYD3, SPRYD4, SPRYD7, SPSB1, SPSB3, SPTA1, SPTAN1, SPTB, SPTBN1, SPTBN2, SPTBN4, SPTBN5,
SPTLC1, SPTLC3, SQLE, SQLE-DT, SQSTM1, SRA1, SRBD1, SRC, SRCAP, SRCAP-AS1, SRCIN1, SRD5A1, SRD5A3-AS1, SREBF1, SREBF2, SREK1, SREK1IP1, SRF, SRFBP1, SRGAP1, SRGAP2, SRGAP3, SRI, SRM, SRP14,
SRP14-DT, SRP19, SRP54, SRP68, SRP72, SRP72P2, SRP9, SRPK1, SRPK2, SRPK3, SRPRA, SRPRB, SRRD, SRRM1, SRRM2, SRRM2-AS1, SRRM3, SRRM5, SRRT, SRSF1, SRSF10, SRSF11, SRSF2, SRSF3, SRSF4,
SRSF5, SRSF6, SRSF7, SRSF9, SRXN1, SS18, SS18L1, SS18L2, SSB, SSBL5P, SSBP1, SSBP2, SSBP3, SSBP3-AS1, SSBP4, SSC4D, SSC5D, SSH1, SSH2, SSH3, SSNA1, SSPN-AS1, SSR2, SSR3, SSR4,
SSR4P1, SSRP1, SSU72, SSU72-AS1, SSUH2, SSX2IP, ST13, ST20, ST20-MTHFS, ST3GAL1, ST3GAL2, ST3GAL3, ST3GAL4, ST3GAL5, ST3GAL6, ST6GAL1, ST6GALNAC1, ST6GALNAC4, ST6GALNAC6, ST7-AS1, ST7-AS2, ST7-OT4, ST7L, ST8SIA6, STAB2,
STAG1, STAG1-DT, STAG2, STAG3L3, STAG3L4, STAG3L5P, STAM, STAM-DT, STAM2, STAMBP, STAP2, STAR, STARD10, STARD13, STARD3, STARD3NL, STARD4, STARD6, STARD7, STARD8, STAT1, STAT3, STAT4-AS1, STAT5A, STAT5B,
STAT6, STAU1, STAU2, STC2, STEAP1, STIL, STIM1, STIM1-AS1, STIM2, STIM2-AS1, STIMATE, STIMATE-MUSTN1, STIP1, STK10, STK11, STK11IP, STK16, STK17A, STK17B, STK24, STK25, STK26, STK3, STK31, STK32B,
STK32C, STK35, STK36, STK38, STK38L, STK4, STK4-DT, STK40, STKLD1, STMN1, STMN3, STMP1, STN1, STOM, STOML1, STOML2, STON2, STOX1, STPG1, STRADA, STRADB, STRAP, STRBP, STRIP1, STRN,
STRN3, STRN4, STT3A, STT3A-AS1, STT3B, STUB1, STUB1-DT, STX10, STX11, STX12, STX16, STX16-NPEPL1, STX17, STX18, STX18-AS1, STX18-IT1, STX1A, STX1B, STX4, STX5, STX5-DT, STX6, STX8, STXBP1, STXBP2,
STXBP3, STXBP4, STXBP5, STXBP5-AS1, STXBP5L, STXBP6, SUB1, SUCLA2, SUCLA2-AS1, SUCLG1, SUCLG2, SUCLG2-DT, SUCO, SUDS3, SUGCT, SUGP1, SUGP2, SUGT1, SUGT1-DT, SUGT1P1, SUGT1P2, SUGT1P3, SUGT1P4-STRA6LP, SUGT1P4-STRA6LP-CCDC180, SULF2,
SULT1A1, SULT1A2, SULT2B1, SULT6B1, SUMF2, SUMO1, SUMO2, SUMO3, SUMO4, SUN1, SUN2, SUOX, SUPT16H, SUPT20H, SUPT3H, SUPT4H1, SUPT5H, SUPT6H, SUPT7L, SUPV3L1, SURF1, SURF2, SURF4, SURF6, SUSD1,
SUSD2, SUSD3, SUSD4, SUSD6, SUV39H1, SUV39H2, SUZ12, SV2C, SVBP, SVIL-AS1, SVIP, SVOP, SWI5, SWSAP1, SWT1, SYAP1, SYBU, SYCE1L, SYCE2, SYCE3, SYCP2, SYCP3, SYDE2, SYK, SYMPK,
SYN1, SYNCRIP, SYNE1, SYNE3, SYNE4, SYNGAP1, SYNGR2, SYNGR3, SYNGR4, SYNJ1, SYNJ2, SYNRG, SYP, SYPL1, SYS1, SYS1-DBNDD2, SYT10, SYT17, SYT3, SYT5, SYT6, SYT7, SYTL1, SYVN1, SZRD1,
SZT2, TAB1, TAB2, TAB3, TACC1, TACC2, TACC3, TACO1, TADA1, TADA2A, TADA2B, TADA3, TAF1, TAF10, TAF12, TAF13, TAF15, TAF1B, TAF1C, TAF1D, TAF2, TAF3, TAF4, TAF4B, TAF5L,
TAF6, TAF6L, TAF7, TAF8, TAF9, TAF9B, TAFA2, TAFAZZIN, TAGAP-AS1, TAGLN, TAGLN2, TAL1, TALDO1, TAMALIN, TAMM41, TANC1, TANGO2, TANGO6, TANK, TAOK1, TAOK2, TAOK3, TAP1, TAP2, TAPBP,
TAPBPL, TAPT1, TAPT1-AS1, TARBP1, TARBP2, TARDBP, TARS1, TARS2, TARS3, TAS1R1, TAS2R31, TAS2R63P, TASOR, TASOR2, TASP1, TAT-AS1, TATDN1, TATDN1P1, TATDN2, TATDN3, TAX1BP1, TAX1BP1-AS1, TAX1BP3, TBC1D1, TBC1D10A,
TBC1D10B, TBC1D13, TBC1D14, TBC1D16, TBC1D17, TBC1D19, TBC1D2, TBC1D22A, TBC1D22B, TBC1D23, TBC1D24, TBC1D25, TBC1D2B, TBC1D31, TBC1D32, TBC1D4, TBC1D5, TBC1D8, TBC1D9B, TBCA, TBCB, TBCC, TBCCD1, TBCD, TBCEL,
TBCK, TBK1, TBKBP1, TBL1X, TBL1XR1, TBL2, TBL3, TBP, TBPL1, TBR1, TBX1, TBX15, TBX18, TBX3, TBX6, TBXA2R, TBXAS1, TCAF1, TCAIM, TCAM1P, TCAP, TCEA1, TCEA2, TCEA3, TCEANC2,
TCERG1, TCF12, TCF19, TCF20, TCF25, TCF3, TCF4, TCF7, TCF7L1, TCF7L2, TCHP, TCIRG1, TCOF1, TCP1, TCP11, TCP11L1, TCP11L2, TCTA, TCTN1, TCTN2, TCTN3, TDG, TDH, TDP1, TDP2,
TDRD3, TDRD7, TDRKH, TDRKH-AS1, TDRP, TEAD1, TEAD3, TEAD4, TEC, TECPR1, TECPR2, TECR, TEDC1, TEDC2, TEDC2-AS1, TEF, TEFM, TEKT1, TEKTIP1, TELO2, TEN1, TEN1-CDK3, TENT2, TENT4A, TENT4B,
TENT5A, TENT5B, TENT5C, TENT5C-DT, TENT5D, TEP1, TEPSIN, TERB1, TERF1, TERF2, TERT, TES, TESC, TESK2, TESMIN, TET1, TET3, TEX10, TEX14, TEX14BP, TEX2, TEX22, TEX261, TEX264, TEX30,
TEX52, TEX54, TEX9, TF, TFAM, TFAP2A, TFAP4, TFB1M, TFB2M, TFCP2, TFDP1, TFDP2, TFEB, TFF3, TFG, TFIP11, TFIP11-DT, TFPI, TFR2, TFRC, TGFA, TGFB1, TGFBI, TGFBR2, TGFBR3,
TGFBR3L, TGFBRAP1, TGIF1, TGIF2, TGIF2-RAB5IF, TGM2, TGOLN2, TH2LCRR, THADA, THAP1, THAP10, THAP11, THAP12, THAP2, THAP3, THAP4, THAP6, THAP7, THAP7-AS1, THAP8, THAP9, THAP9-AS1, THBS1, THBS3, THBS3-AS1,
THBS4, THEM4, THEM6, THEMIS2, THNSL1, THOC1, THOC2, THOC3, THOC5, THOC6, THOC7, THOP1, THRAP3, THRB, THRIL, THSD4, THTPA, THUMPD1, THUMPD2, THUMPD3, THUMPD3-AS1, TIA1, TIAF1, TIAL1, TIALD,
TIAM2, TICAM1, TICAM2, TICRR, TIFA, TIGAR, TIGD1, TIGD2, TIGD3, TIGD4, TIGD5, TIGD6, TIGD7, TIMM10B, TIMM13, TIMM17A, TIMM17B, TIMM21, TIMM22, TIMM23B, TIMM29, TIMM44, TIMM50, TIMM8A, TIMM8B,
TIMM9, TIMMDC1, TIMP1, TIMP3, TINAGL1, TINF2, TIPARP, TIPE1, TIPIN, TIPRL, TIRAP, TJAP1, TJP1, TJP2, TJP3, TK1, TK2, TKFC, TKT, TLCD1, TLCD2, TLCD3B, TLCD4, TLCD4-RWDD3, TLDC2,
TLE1, TLE1-DT, TLE2, TLE3, TLE4, TLE5, TLK1, TLK2, TLL2, TLN1, TLN2, TLNRD1, TLX2, TM2D1, TM2D2, TM2D3, TM4SF1, TM4SF1-AS1, TM4SF19, TM4SF19-AS1, TM4SF5, TM6SF1, TM6SF2, TM7SF2, TM7SF3,
TM9SF1, TM9SF2, TM9SF3, TM9SF4, TMA16, TMA7B, TMBIM1, TMBIM4, TMBIM6, TMC4, TMC6, TMC7, TMCC1, TMCC1-DT, TMCO1, TMCO4, TMED1, TMED10, TMED2, TMED3, TMED4, TMED5, TMED6, TMED7-TICAM2, TMED8,
TMED9, TMEM101, TMEM106A, TMEM106B, TMEM107, TMEM11, TMEM11-DT, TMEM116, TMEM117, TMEM120A, TMEM120B, TMEM121, TMEM123, TMEM123-DT, TMEM126A, TMEM127, TMEM128, TMEM129, TMEM130, TMEM131, TMEM131L, TMEM132A, TMEM134, TMEM135, TMEM138,
TMEM141, TMEM143, TMEM144, TMEM145, TMEM147, TMEM147-AS1, TMEM14A, TMEM14B, TMEM14B-DT, TMEM14C, TMEM150A, TMEM161A, TMEM165, TMEM167A, TMEM167B, TMEM168, TMEM169, TMEM17, TMEM170A, TMEM170B, TMEM175, TMEM179B, TMEM18, TMEM18-DT, TMEM181,
TMEM183A, TMEM184A, TMEM184B, TMEM184C, TMEM185B, TMEM186, TMEM187, TMEM191A, TMEM191C, TMEM198, TMEM198B, TMEM200A, TMEM200B, TMEM201, TMEM203, TMEM208, TMEM209, TMEM214, TMEM216, TMEM217, TMEM219, TMEM221, TMEM222, TMEM223, TMEM229B,
TMEM230, TMEM231, TMEM232, TMEM234, TMEM237, TMEM238, TMEM240, TMEM242, TMEM243, TMEM245, TMEM248, TMEM250, TMEM253, TMEM256, TMEM258, TMEM259, TMEM260, TMEM263, TMEM263-DT, TMEM265, TMEM267, TMEM268, TMEM269, TMEM272, TMEM30A-DT,
TMEM33, TMEM35B, TMEM37, TMEM38A, TMEM39A, TMEM41A, TMEM41B, TMEM42, TMEM43, TMEM44, TMEM45A, TMEM50B, TMEM51, TMEM51-AS1, TMEM53, TMEM54, TMEM59, TMEM60, TMEM62, TMEM63A, TMEM63B, TMEM64, TMEM67, TMEM68, TMEM69,
TMEM70, TMEM72-AS1, TMEM74B, TMEM79, TMEM80, TMEM82, TMEM86A, TMEM86B, TMEM87A, TMEM87B, TMEM88, TMEM8B, TMEM9, TMEM91, TMEM94, TMEM95, TMEM97, TMEM98, TMEM9B, TMF1, TMLHE, TMOD1, TMOD3, TMOD4, TMPO,
TMPO-AS1, TMPPE, TMPRSS9, TMSB4X, TMT1B, TMTC3, TMUB1, TMUB2, TMX1, TMX2, TMX2-CTNND1, TMX3, TMX4, TNFAIP1, TNFAIP2, TNFAIP3, TNFAIP8, TNFRSF10A, TNFRSF10A-DT, TNFRSF10B, TNFRSF10B-AS1, TNFRSF10C, TNFRSF10D, TNFRSF12A, TNFRSF13C,
TNFRSF1A, TNFRSF1B, TNFRSF21, TNFRSF25, TNFRSF4, TNFRSF6B, TNFSF14, TNFSF9, TNIK, TNIP1, TNIP2, TNK1, TNK2, TNKS, TNKS2-DT, TNNC2, TNNI3, TNNT1, TNPO1, TNPO2, TNPO3, TNRC18, TNRC6A, TNRC6B, TNRC6C,
TNRC6C-AS1, TNS1, TNS2, TNS2-AS1, TNS3, TNXB, TOB1, TOB1-AS1, TOB2, TOE1, TOGARAM1, TOLLIP, TOLLIP-DT, TOM1, TOM1L1, TOM1L2, TOMM20, TOMM20L, TOMM22, TOMM34, TOMM40, TOMM40L, TOMM5, TOMM6, TOMM7,
TOMM70, TONSL, TOP1, TOP1MT, TOP2A, TOP2B, TOP3A, TOP3B, TOP6BL, TOPAZ1, TOPBP1, TOR1A, TOR1AIP1, TOR1AIP2, TOR1B, TOR2A, TOR3A, TOR4A, TOX3, TOX4, TP53, TP53BP1, TP53BP2, TP53I11, TP53I13,
TP53I3, TP53INP1, TP53INP2, TP53RK, TP53TG5, TP73, TPBG, TPCN1, TPD52, TPD52L1, TPD52L2, TPGS1, TPGS2, TPI1, TPI1P2, TPK1, TPM1, TPM2, TPM3, TPM4, TPMT, TPP2, TPPP, TPPP3, TPR,
TPRA1, TPRG1L, TPRKB, TPRKBP2, TPRN, TPST1, TPT1, TPTEP1, TRA2A, TRA2B, TRABD, TRABD-AS1, TRABD2B, TRADD, TRAF2, TRAF3IP2-AS1, TRAF4, TRAF6, TRAF7, TRAFD1, TRAIP, TRAK1, TRAK2, TRAM1, TRAM2,
TRAM2-AS1, TRAP1, TRAPPC10, TRAPPC11, TRAPPC12, TRAPPC13, TRAPPC14, TRAPPC2, TRAPPC2L, TRAPPC2LP1, TRAPPC3, TRAPPC4, TRAPPC5, TRAPPC6A, TRAPPC6B, TRAPPC8, TRAPPC9, TRBV23-1, TRCR1, TRDMT1, TRERF1, TREX1, TRGV7, TRHDE, TRIAP1,
TRIB1, TRIB2, TRIB3, TRIM11, TRIM11-AS1, TRIM13, TRIM14, TRIM15, TRIM17, TRIM2, TRIM23, TRIM24, TRIM25, TRIM26, TRIM27, TRIM28, TRIM3, TRIM32, TRIM33, TRIM35, TRIM36, TRIM37, TRIM39, TRIM4, TRIM41,
TRIM44, TRIM45, TRIM46, TRIM47, TRIM52, TRIM56, TRIM58, TRIM59, TRIM59-IFT80, TRIM62, TRIM65, TRIM67, TRIM68, TRIM7, TRIM73, TRIM8, TRIO, TRIOBP, TRIP10, TRIP11, TRIP12, TRIP13, TRIP4, TRIP6, TRIQK,
TRIR, TRIT1, TRMO, TRMT1, TRMT10A, TRMT10B, TRMT10C, TRMT11, TRMT112, TRMT13, TRMT2A, TRMT44, TRMT5, TRMT6, TRMT61B, TRMU, TRNAU1AP, TRNP1, TRNT1, TROAP, TRPA1, TRPC1, TRPC4AP, TRPM4, TRPM7,
TRPS1, TRPT1, TRPV1, TRPV2, TRPV4, TRRAP, TRUB1, TRUB2, TSC1, TSC2, TSC22D1, TSC22D2, TSC22D4, TSEN15, TSEN2, TSEN34, TSEN54, TSFM, TSG101, TSGA10, TSKU, TSKU-AS1, TSLIG1, TSLIG2, TSLIG3B,
TSLIG3C, TSN, TSNARE1, TSNAX, TSNAX-DISC1, TSNAX-DT, TSNAXIP1, TSPAN1, TSPAN10, TSPAN12, TSPAN13, TSPAN14, TSPAN3, TSPAN31, TSPAN32, TSPAN4, TSPAN6, TSPAN8, TSPEAR-AS1, TSPO, TSPOAP1, TSPOAP1-AS1, TSPY26P, TSPYL2, TSPYL4,
TSR1, TSR2, TSSC4, TSSK3, TSSK4, TSSK6, TST, TSTD1, TSTD2, TSTD3, TTBK1, TTBK2, TTC1, TTC12, TTC12-DT, TTC14, TTC14-DT, TTC17, TTC19, TTC21A, TTC21B, TTC23, TTC23L, TTC27, TTC28,
TTC28-AS1, TTC29, TTC3, TTC31, TTC32, TTC33, TTC36, TTC38, TTC39A, TTC4, TTC41P, TTC5, TTC6, TTC7A, TTC7B, TTC8, TTC9C, TTF1, TTF2, TTI1, TTI2, TTL, TTLL1, TTLL10, TTLL11,
TTLL12, TTLL13, TTLL3, TTLL4, TTLL5, TTLL6, TTLL7, TTLL9, TTPAL, TTYH1, TTYH3, TUBA1B, TUBA1C, TUBA3FP, TUBA8, TUBB, TUBB1, TUBB2A, TUBB2B, TUBB3, TUBB4B, TUBB6, TUBD1, TUBE1, TUBGCP2,
TUBGCP3, TUBGCP5, TUBGCP6, TUFM, TUFMP1, TUFT1, TULP3, TULP4, TUSC2, TUSC3, TUT1, TUT4, TUT7, TVP23B, TVP23C, TVP23C-CDRT4, TWF1, TWF2, TWF2-DT, TWSG1-DT, TXK, TXLNA, TXLNG, TXN, TXN2,
TXNDC11, TXNDC12, TXNDC15, TXNDC17, TXNDC5, TXNDC9, TXNIP, TXNL1, TXNL4A, TXNL4B, TXNRD1, TXNRD2, TYK2, TYMP, TYMS, TYRO3, TYSND1, TYW1, TYW1B, TYW2, TYW3, TYW5, TZMP1, U2AF1L4, U2AF2,
U2SURP, U2SURP-AS1, U47924.1, U47924.2, U62317.2, UAP1, UBA1, UBA2, UBA5, UBA52, UBA6, UBA6-DT, UBAC1, UBAC2, UBAC2-AS1, UBALD1, UBAP1, UBAP2, UBAP2L, UBASH3B, UBB, UBBP4, UBC, UBE2A, UBE2B,
UBE2C, UBE2D1, UBE2D2, UBE2D3, UBE2D4, UBE2E1, UBE2E2, UBE2E2-DT, UBE2E3, UBE2F, UBE2F-SCLY, UBE2FP3, UBE2G1, UBE2G2, UBE2H, UBE2I, UBE2I-AS1, UBE2J2, UBE2K, UBE2L3, UBE2L6, UBE2M, UBE2N, UBE2O, UBE2Q1,
UBE2Q2, UBE2Q2P1, UBE2Q2P13, UBE2QL1, UBE2R2, UBE2S, UBE2V1, UBE2V1P4, UBE2V2, UBE2V2P4, UBE2W, UBE2Z, UBE3A, UBE3B, UBE3C, UBE3D, UBE4A, UBE4B, UBFD1, UBIAD1, UBL4A, UBL5, UBL7, UBL7-DT, UBN1,
UBN2, UBOX5, UBOX5-AS1, UBP1, UBQLN1, UBQLN1-AS1, UBQLN2, UBQLN4, UBR1, UBR2, UBR3, UBR4, UBR5, UBR7, UBTD1, UBTF, UBXN1, UBXN10, UBXN11, UBXN2A, UBXN2B, UBXN4, UBXN6, UBXN8, UCHL3,
UCHL5, UCK1, UCK2, UCKL1, UCKL1-AS1, UCN, UCP2, UEVLD, UFD1, UFD1-AS1, UFL1, UFSP1, UFSP2, UGCG, UGDH, UGDH-AS1, UGGT1, UGGT2, UGP2, UGT2B10, UHMK1, UHRF2, UICLM, UIMC1, ULBP1,
ULBP2, ULK1, ULK3, ULK4, UMAD1, UMPS, UNC119, UNC13A, UNC13B, UNC13D, UNC45A, UNC50, UNC5B, UNC93A, UNC93B1, UNG, UNK, UNKL, UNKL-AS1, UPF1, UPF3A, UPF3B, UPK3B, UPK3BP1, UPP1,
UPP2, UQCC1, UQCC2, UQCC3, UQCC4, UQCC5, UQCC6, UQCR10, UQCR11, UQCRC1, UQCRC2, UQCRFS1-DT, UQCRH, URAHP, URB1, URB2, URGCP, URGCP-MRPS24, URI1, URM1, UROC1, UROD, UROS, USB1, USE1,
USF1, USF2, USF3, USH1G, USHBP1, USO1, USP1, USP10, USP11, USP12, USP13, USP14, USP15, USP16, USP18, USP19, USP2, USP2-AS1, USP20, USP21, USP22, USP24, USP25, USP28, USP3,
USP3-AS1, USP30, USP31, USP32, USP33, USP34, USP34-DT, USP35, USP36, USP37, USP38, USP38-DT, USP39, USP4, USP40, USP42, USP43, USP44, USP45, USP46, USP46-DT, USP47, USP48, USP49, USP51,
USP53, USP54, USP6, USP6NL, USP6NL-AS1, USP7, USP7-AS1, USP8, USP9X, USPL1, UTP11, UTP14A, UTP15, UTP18, UTP20, UTP23, UTP3, UTP4, UTP6, UTRN, UTS2B, UVRAG, UVSSA, UXS1, UXT,
UXT-AS1, VAC14, VAC14-AS1, VAMP1, VAMP3, VAMP4, VAMP7, VAMP8, VANGL1, VANGL2, VAPA, VAPB, VARS1, VARS2, VASH2, VASN, VASP, VAT1, Vault-3, VAV2, VAX2, VCF1, VCF2, VCL, VCP,
VCPKMT, VDAC1, VDAC2, VDAC3, VDR, VEGFA, VEGFB, VESTAR, VEZF1, VEZT, VGF, VGLL4, VHL, VIL1, VIM, VIM-AS1, VIPAS39, VIPR1, VIRMA, VIRMA-DT, VKORC1, VKORC1L1, VMA12, VMA21, VMA22,
VMAC, VMP1, VN1R71P, VOPP1, VPS11, VPS13A-AS1, VPS13B, VPS13C, VPS13D, VPS16, VPS25, VPS26A, VPS26B, VPS26C, VPS28, VPS29, VPS33A, VPS33B, VPS33B-DT, VPS35, VPS35L, VPS36, VPS37A, VPS37B, VPS37C,
VPS37D, VPS39, VPS41, VPS45, VPS4A, VPS4B, VPS51, VPS52, VPS53, VPS54, VPS72, VPS9D1, VRK1, VRK2, VRK3, VRTN, VSIG10, VSIG10L, VSIR, VSNL1, VSTM4, VTA1, VTI1A, VTI1B, VTN,
VTRNA1-1, VTRNA1-2, VTRNA1-3, VTRNA2-1, VWA7, VWA8, VWA8-AS1, VWC2L-IT1, VWCE, VWDE, WAC, WAPL, WAPL-DT, WARS1, WARS2, WARS2-AS1, WAS, WASF1, WASF2, WASH3P, WASHC2A, WASHC2C, WASHC2FP, WASHC4, WASHC5,
WASL, WASL-DT, WBP1, WBP2, WBP4, WDCP, WDFY1, WDFY2, WDHD1, WDPCP, WDR1, WDR11, WDR11-DT, WDR12, WDR13, WDR18, WDR19, WDR20, WDR24, WDR25, WDR26, WDR27, WDR3, WDR31, WDR33,
WDR35, WDR35-DT, WDR36, WDR37, WDR38, WDR4, WDR41, WDR43, WDR44, WDR45, WDR45B, WDR46, WDR47, WDR48, WDR5, WDR53, WDR54, WDR55, WDR59, WDR5B, WDR5B-DT, WDR6, WDR62, WDR7, WDR70,
WDR73, WDR74, WDR75, WDR76, WDR77, WDR81, WDR82, WDR83, WDR83OS, WDR86, WDR86-AS1, WDR88, WDR89, WDR90, WDR91, WDR93, WDR97, WDSUB1, WDTC1, WEE1, WEE2-AS1, WFDC2, WFDC3, WFIKKN1, WFS1,
WHR1, WHRN, WIPF2, WIPI1, WIPI2, WIZ, WNK1, WNK2, WNK4, WNT1, WNT10A, WNT2B, WNT3, WRAP53, WRAP73, WRNIP1, WSB1, WSB2, WSCD2, WT1, WT1-AS, WTAP, WWC1, WWC2, WWC2-AS2,
WWOX, WWP1, WWP1-AS1, WWP2, WWTR1, XAB2, XBP1, XIAP, XK, XKR4-AS1, XKR9, XNDC1N, XPC, XPNPEP1, XPNPEP3, XPO1, XPO4, XPO5, XPO6, XPO7, XPOT, XPOTP1, XPR1, XRCC1, XRCC2,
XRCC3, XRCC4, XRCC5, XRCC6, XRN1, XRN2, XRRA1, XTBD1, XXYLT1, XYLB, XYLT2, YAE1, YAE1-DT, YAF2, YAP1, YAP1P1, YARS1, YARS2, YBEY, YBX1, YBX2, YBX3, YDJC, YEATS2, YES1,
YIF1A, YIF1B, YIPF2, YIPF3, YIPF4, YIPF6, YIPF7, YJEFN3, YJU2B, YKT6, YLPM1, YME1L1, YOD1, YPEL1, YPEL2, YPEL3, YPEL3-DT, YPEL5, YRDC, YRDCP1, YTHDC1, YTHDC2, YTHDF1, YTHDF2, YTHDF3,
YWHAB, YWHAE, YWHAG, YWHAH, YWHAH-AS1, YWHAQ, YWHAZ, YY1, YY1AP1, Y_RNA, Z82244.2, Z92544.2, Z93241.1, Z93930.2, Z93930.3, Z94721.1, Z95114.4, Z97192.1, Z97653.1, Z98752.1, Z98752.4, Z98884.1, Z99572.1, Z99943.1, ZACN,
ZAR1L, ZBBX, ZBED11, ZBED4, ZBED5, ZBED5-AS1, ZBED6, ZBED8, ZBED8L, ZBTB1, ZBTB10, ZBTB11, ZBTB11-AS1, ZBTB12, ZBTB14, ZBTB17, ZBTB18, ZBTB2, ZBTB20, ZBTB21, ZBTB22, ZBTB24, ZBTB25, ZBTB26, ZBTB3,
ZBTB34, ZBTB35, ZBTB37, ZBTB38, ZBTB4, ZBTB40, ZBTB44, ZBTB44-DT, ZBTB45, ZBTB47, ZBTB48, ZBTB49, ZBTB5, ZBTB7A, ZBTB7B, ZBTB8A, ZBTB9, ZC2HC1C, ZC3H10, ZC3H11A, ZC3H12A, ZC3H12C, ZC3H12D, ZC3H13, ZC3H14,
ZC3H15, ZC3H18, ZC3H3, ZC3H4, ZC3H6, ZC3H7A, ZC3H7B, ZC3H8, ZC3HAV1, ZC3HC1, ZC4H2, ZCCHC10, ZCCHC14, ZCCHC17, ZCCHC2, ZCCHC24, ZCCHC4, ZCCHC7, ZCCHC8, ZCCHC9, ZCRB1, ZCWPW1, ZCWPW2, ZDHHC1, ZDHHC11,
ZDHHC12, ZDHHC13, ZDHHC14, ZDHHC16, ZDHHC17, ZDHHC18, ZDHHC2, ZDHHC20, ZDHHC21, ZDHHC24, ZDHHC3, ZDHHC4, ZDHHC5, ZDHHC6, ZDHHC7, ZDHHC8, ZEB1, ZEB1-AS1, ZEB2, ZEB2-AS1, ZER1, ZFAND1, ZFAND2A, ZFAND2B, ZFAND3,
ZFAND3-DT, ZFAND4, ZFAND5, ZFAND6, ZFAS1, ZFAT, ZFC3H1, ZFHX2, ZFHX3, ZFHX3-AS1, ZFP1, ZFP14, ZFP30, ZFP36, ZFP36L1, ZFP36L2, ZFP37, ZFP41, ZFP62, ZFP64, ZFP69, ZFP69B, ZFP82, ZFP90, ZFP91,
ZFPL1, ZFPM1, ZFPM1-AS1, ZFPM2, ZFR, ZFTRAF1, ZFX, ZFX-AS1, ZFYVE16, ZFYVE19, ZFYVE21, ZFYVE28, ZFYVE9, ZGPAT, ZGRF1, ZHX1, ZHX1-C8orf76, ZHX2, ZHX3, ZIC2, ZIC5, ZKSCAN1, ZKSCAN2, ZKSCAN2-DT, ZKSCAN3,
ZKSCAN5, ZKSCAN8, ZMAT1, ZMAT2, ZMAT3, ZMAT5, ZMIZ1, ZMIZ1-AS1, ZMIZ2, ZMPSTE24, ZMYM1, ZMYM2, ZMYM3, ZMYM4, ZMYM5, ZMYND10, ZMYND11, ZMYND12, ZMYND19, ZMYND8, ZNF10, ZNF100, ZNF101, ZNF101P2, ZNF106,
ZNF114, ZNF12, ZNF121, ZNF124, ZNF133, ZNF136, ZNF14, ZNF140, ZNF142, ZNF143, ZNF143-AS1, ZNF146, ZNF148, ZNF16, ZNF160, ZNF165, ZNF174, ZNF177, ZNF18, ZNF180, ZNF181, ZNF182, ZNF184, ZNF185, ZNF189,
ZNF19, ZNF195, ZNF2, ZNF20, ZNF202, ZNF205, ZNF207, ZNF211, ZNF212, ZNF213, ZNF213-AS1, ZNF217, ZNF219, ZNF22-AS1, ZNF223, ZNF227, ZNF23, ZNF230-DT, ZNF232-AS1, ZNF233, ZNF236, ZNF24, ZNF248, ZNF25-DT, ZNF250,
ZNF252P, ZNF252P-AS1, ZNF254, ZNF26, ZNF260, ZNF263, ZNF266, ZNF267, ZNF268, ZNF271P, ZNF274, ZNF276, ZNF277, ZNF280B, ZNF280D, ZNF281, ZNF282, ZNF292, ZNF3, ZNF300, ZNF300P1, ZNF311, ZNF316, ZNF318, ZNF319,
ZNF32, ZNF320, ZNF322, ZNF324, ZNF324B, ZNF326, ZNF329, ZNF331, ZNF335, ZNF337, ZNF337-AS1, ZNF33A, ZNF33B, ZNF34, ZNF341, ZNF341-AS1, ZNF343, ZNF346, ZNF35, ZNF354A, ZNF354B, ZNF362, ZNF367, ZNF37A, ZNF382,
ZNF383, ZNF384, ZNF385A, ZNF385C, ZNF385D, ZNF391, ZNF394, ZNF395, ZNF396, ZNF397, ZNF398, ZNF407, ZNF407-AS1, ZNF408, ZNF41, ZNF410, ZNF414, ZNF425, ZNF428, ZNF430, ZNF431, ZNF432, ZNF433-AS1, ZNF436, ZNF436-AS1,
ZNF440, ZNF441, ZNF442, ZNF443, ZNF444, ZNF445, ZNF446, ZNF45, ZNF451, ZNF460, ZNF460-AS1, ZNF461, ZNF467, ZNF473, ZNF473-AS1, ZNF48, ZNF487, ZNF490, ZNF496, ZNF497, ZNF500, ZNF501, ZNF503-AS2, ZNF507, ZNF510,
ZNF511, ZNF511-PRAP1, ZNF512, ZNF512B, ZNF513, ZNF514, ZNF516, ZNF516-AS1, ZNF517, ZNF518A, ZNF518B, ZNF519, ZNF524, ZNF527, ZNF528, ZNF528-AS1, ZNF529, ZNF529-AS1, ZNF536, ZNF540, ZNF542P, ZNF543, ZNF544, ZNF546, ZNF548,
ZNF552, ZNF554, ZNF555, ZNF556, ZNF557, ZNF558, ZNF559-ZNF177, ZNF561, ZNF561-AS1, ZNF562, ZNF565, ZNF566, ZNF566-AS1, ZNF569, ZNF57, ZNF570, ZNF571-AS1, ZNF574, ZNF575, ZNF576, ZNF579, ZNF580, ZNF581, ZNF582, ZNF582-DT,
ZNF583, ZNF584, ZNF585B, ZNF587, ZNF587B, ZNF592, ZNF593, ZNF593OS, ZNF594, ZNF594-DT, ZNF595, ZNF596, ZNF598, ZNF599, ZNF600, ZNF606, ZNF606-AS1, ZNF607, ZNF609, ZNF611, ZNF614, ZNF616, ZNF618, ZNF619, ZNF620,
ZNF621, ZNF622, ZNF623, ZNF625, ZNF627, ZNF628, ZNF629, ZNF638, ZNF639, ZNF644, ZNF646, ZNF649, ZNF649-AS1, ZNF652, ZNF652-AS1, ZNF653, ZNF654, ZNF655, ZNF664, ZNF668, ZNF669, ZNF672, ZNF675, ZNF678, ZNF684,
ZNF687, ZNF687-AS1, ZNF688, ZNF689, ZNF691, ZNF691-DT, ZNF692, ZNF692-DT, ZNF696, ZNF697, ZNF699, ZNF7, ZNF70, ZNF700, ZNF703, ZNF706, ZNF709, ZNF710, ZNF710-AS1, ZNF714, ZNF717, ZNF721, ZNF737, ZNF74, ZNF747,
ZNF749, ZNF750, ZNF75A, ZNF76, ZNF764, ZNF765, ZNF766, ZNF767P, ZNF768, ZNF77, ZNF770, ZNF771, ZNF773, ZNF775, ZNF775-AS1, ZNF778, ZNF778-DT, ZNF780A, ZNF780B, ZNF781, ZNF782, ZNF783, ZNF784, ZNF785, ZNF786,
ZNF787, ZNF790, ZNF791, ZNF792, ZNF799, ZNF8, ZNF8-DT, ZNF8-ERVK3-1, ZNF800, ZNF805, ZNF81, ZNF813, ZNF814, ZNF821, ZNF827, ZNF83, ZNF830, ZNF837, ZNF839, ZNF84, ZNF84-DT, ZNF841, ZNF843, ZNF844, ZNF850,
ZNF850-DT, ZNF852, ZNF862, ZNF875, ZNF878, ZNF888, ZNF892, ZNF91, ZNF92, ZNFX1, ZNHIT1, ZNHIT2, ZNHIT6, ZNRD2, ZNRF1, ZNRF2, ZNRF3, ZNRF3-AS1, ZP3, ZPLD2P, ZPR1, ZRANB2, ZRANB2-DT, ZRANB3, ZRSR2,
ZSCAN12, ZSCAN16, ZSCAN16-AS1, ZSCAN18, ZSCAN2, ZSCAN21, ZSCAN25, ZSCAN26, ZSCAN29, ZSCAN30, ZSCAN31, ZSCAN32, ZSCAN5A, ZSCAN5A-AS1, ZSCAN9, ZSWIM1, ZSWIM2, ZSWIM3, ZSWIM4, ZSWIM6, ZSWIM7, ZSWIM8, ZSWIM8-AS1, ZSWIM9, ZW10,
ZWILCH, ZYG11B, ZYX, ZZEF1, ZZZ3
